Curated Gene Ontology annotations of one organism
Evidence codes: EXP inferred from experiment

L-amino-acid oxidase activity (molecular function, GO:0001716)
- S4S6Z0 (L-amino-acid oxidase 4): enables, EXP PMID:32852125; enables, EXP PMID:32653636; enables, EXP PMID:39152524

L-glutamate oxidase activity (molecular function, GO:0050025)
- S4S6Z0: enables, EXP PMID:30631897; enables, EXP PMID:32852125; enables, EXP PMID:39152524

L-lysine oxidase activity (molecular function, GO:0050029)
- S4S6Z0: enables, EXP PMID:30631897; enables, EXP PMID:39152524; enables, EXP PMID:32852125

L-phenylalaine oxidase activity (molecular function, GO:0106329)
- S4S6Z0: enables, EXP PMID:39152524; enables, EXP PMID:30631897; enables, EXP PMID:32653636

Organism: Hebeloma cylindrosporum
